Organism: Homo sapiens
Source: Probes & Drugs

Targets (7):
- MELK (maternal embryonic leucine zipper kinase): cellular pActivity 6.59
- RAF1 (Raf-1 proto-oncogene, serine/threonine kinase): cellular pActivity 7.1
- TEK (TEK receptor tyrosine kinase): cellular pActivity 6.68
- CSF1R (colony stimulating factor 1 receptor): biochemical pActivity 8.7; cellular pActivity 8.7
- KDR (kinase insert domain receptor): cellular pActivity 6.28
- DDR2 (discoidin domain receptor tyrosine kinase 2): cellular pActivity 7.19
- FGFR1 (fibroblast growth factor receptor 1): cellular pActivity 6.84

Compound: c-Fms-IN-10
